# GO0004364 glutathione transferase activity

Organism: Mus musculus
Source: miEAA, miRWalk GO mature

microRNAs (4):
mmu-miR-124-3p, mmu-miR-136-5p, mmu-miR-96-5p, mmu-miR-34b-5p
